mRNA splice site selection (GO:0006376)
Caenorhabditis elegans, WormEnrichr library Coexpression Predicted GO Biological Process 2018

Set type: genes predicted for the term from their co-expression with genes already linked to it

Genes (104):
hlh-2 lsm-4 ubc-3 rnp-7 hel-1 F33H2.3 sex-1 cpf-2 hrpa-1 rfc-3 cwc-15 repo-1 cec-4 wdr-5.1 lsm-1 taf-4 crn-1 kle-2 rsp-7 bir-1 T19H12.2 eme-1 swan-1 mcm-7 sms-2
let-418 skp-1 dpff-1 hst-6 pbrm-1 cdl-1 ccdc-55 his-72 tipn-1 set-1 kbp-2 top-1 pmlr-1 mdt-19 ham-3 zen-4 pqbp-1.1 hpl-2 sas-6 lin-65 par-2 dxbp-1 hcp-6 efl-1 mog-3
pola-1 taf-12 tdp-1 csc-1 ran-1 rnp-2 ssup-72 rpb-7 mis-12 mig-14 rpa-2 hda-3 smu-2 cyb-1 bub-3 rsp-4 dpy-30 rsp-8 vps-72 rnp-5 ztf-11 spr-3 apc-11 snr-6 rsp-2
bra-1 acin-1 snfc-5 sdc-1 nrde-3 mcm-10 nono-1 bud-31 cir-1 alg-2 ced-9 rnp-4 chaf-1 jmjd-2 pcn-1 sap-49 snr-5 dpl-1 ung-1 ari-1.2 swsn-2.2 asd-1 tba-1 lin-37 lin-53
sftb-2 mrg-1 rsp-6 smo-1
